# cellular response to heat

Organism: Bos taurus
Source: Gene Ontology annotations
Aspect: biological process
Evidence codes: IBA biological aspect of ancestor; IEA electronic annotation; ISS sequence or structural similarity

Any process that results in a change in state or activity of a cell (in terms of movement, secretion, enzyme production, gene expression, etc.) as a result of a heat stimulus, a temperature stimulus above the optimal temperature for that organism.

Genes annotated directly (1):
- VCP (valosin containing protein): involved in, IEA; ISS

Genes annotated directly: involved in, IEA (9):
- ANO1 (anoctamin 1)
- BAG3 (BAG cochaperone 3)
- DAXX (death domain associated protein)
- DNAJB1 (DnaJ heat shock protein family (Hsp40) member B1)
- HMOX1 (heme oxygenase 1)
- HSPA6 (heat shock protein family A (Hsp70) member 6)
- IER5 (immediate early response 5)
- TPR (translocated promoter region, nuclear basket protein)
- TRPV1 (transient receptor potential cation channel subfamily V member 1)

Genes annotated directly: involved in, IBA (6):
CLPB, DNAJA2, DNAJA4, G3N2V5, HSP90AA1, HSP90AB1

Genes annotated directly: involved in, ISS; IEA (5):
TCIM, HIKESHI, PRKACA, FGF1, DHX36

Genes annotated directly: involved in, ISS (5):
SLU7, YWHAE, IL1A, SUMO1, HSF1

Further genes annotated to more specific terms (4):
HSBP1, HSBP1L1, NUP160, RBBP7

Identifier: GO:0034605
Synonyms: cellular response to heat stress
Parent terms: is a response to heat; is a cellular response to stress
Child terms with annotated genes: mRNA export from nucleus in response to heat stress (2); cellular heat acclimation (3)
